# ophthalmic nerve

Organism: Homo sapiens
Source: Harmonizome dataset TISSUES Experimental Tissue Protein Expression Evidence Scores
Set type: tissue
Association: protein-tissue associations by integrating evidence from experimental studies
Measurement: association by data aggregation

The one of the three major branches or divisions of the trigeminal nerve that supply sensory fibers to the lacrimal gland, eyelids, ciliary muscle, nose, forehead, and adjoining parts. (BRENDA Tissue and Enzyme Source Ontology, BTO_0000926)

Genes (15):
CALM2, TMSB4XP8, VIM, RPS18, RPL41, NUP210L, UBC, APOD, B2M, S100A10, TMSB4X, RPS23, RPL37A, MGP, TPT1
